Organism: Homo sapiens
Source: KEA3, NetworKIN library
Content: substrates predicted by NetworKIN

Predicted substrates (8):
ACTG2 BCKDHB MYBL2 PDHA1 PDHA2 PDHX PPARA TGFB1I1

Kinase: PDHK3
